Organism: Homo sapiens
Source: Enrichr library lncHUB lncRNA Co-Expression
Set type: genes whose expression correlates most with the named gene across public RNA-seq samples
Resource: https://amp.pharm.mssm.edu/lnchub/

Genes (100):
CREB5, DYNC2I1, TMEM140, SNX29, CDH6, FBXL5, SPTLC3, MYOM3, WDR91, POFUT4, ANKRD33B, FLT1, AGBL3, RBP5, CUBN, PKD2, PLEKHA1, PDZK1, TMEM176A, PKHD1, SLC28A1, DAB2, LRP2, TM4SF18, ACAD11,
CLCN5, SLC22A5, SLC3A1, SLC6A13, ZNF320, SLC22A11, GALNT11, FBXO16, FZD4, INSR, EPB41L4A, PREPL, HAVCR1, RCBTB2, ALPK2, GALNT14, TRABD2B, UGT2A3, SLC6A3, SLC16A12, ENPP3, CNDP2, BICC1, TSPAN12, SLC17A1,
PLEKHH2, MYOCOS, CDK18, FBXO17, SEC14L6, MYO9A, ZNF611, FAM149A, EGLN3, CLIC4, CYREN, ENPEP, ITM2B, TLR3, ASPA, HNF1B, PDZK1IP1, POU3F3, GAL3ST1, USH1C, DYNC2LI1, SLCO4C1, ARHGEF28, CCDC198, SLC47A1,
QRFPR, PPP2R3A, CLTRN, CCDC148, BKGD, KANSL1L, MACC1, TFEC, ZNF395, NPHP3-ACAD11, IMPA2, PRKAA2, SLC16A4, ITGB8, ACSM2A, CRIM1, PTH2R, TINAG, BIVM, CRYZ, NRP1, SLC37A4, SLC22A2, VCAM1, BLOC1S5

Set: LINC02794
